regulation of ventricular cardiac muscle cell action potential
Homo sapiens, Harmonizome dataset GO Biological Process Annotations

Any process that modulates the frequency, rate or extent of action potential creation, propagation or termination in a ventricular cardiac muscle cell contributing to the regulation of its contraction. This typically occurs via modulation of the activity or expression of voltage-gated ion channels. (Gene Ontology, GO_0098911)

Link: http://amigo.geneontology.org/amigo/term/GO:0098911
Set type: biological process
Association: gene-biological process associations from curated gene annotations
Measurement: association by literature curation

Genes (8):
- CAV1 (caveolin 1)
- CTNNA3 (catenin alpha 3)
- DSC2 (desmocollin 2)
- DSG2 (desmoglein 2)
- DSP (desmoplakin)
- JUP (junction plakoglobin)
- PKP2 (plakophilin 2)
- RYR2 (ryanodine receptor 2)
